# PMC9130782-Table 3.xlsx-downregulated-ZNF366 ZNF366

Organism: Homo sapiens
Source: Enrichr library Rummagene transcription factors
Set type: gene sets mined from supplementary tables of open-access papers
Resource: https://rummagene.com/

Genes (713):
FXYD6, HECW2, LIFR, SIGLEC16, TSPYL2, AMN, DDC, SORL1, GALM, GLIPR1L2, DYNC2I1, LILRB5, JAM2, MAP2, NFATC2, SPEF2, ALPL, RORC, CALCRL, IKZF2, USP2, PDLIM3, SH3PXD2A, CCDC7, DDX60,
GRAMD1B, AMY1C, TSHR, KHK, PDE7B, SHE, C3AR1, FAM13A, CREB3L3, ANKRD22, GIMAP4, TLE2, PLPP3, ADCY1, SHANK3, KIF5C, ANO3, FGFR2, ARHGAP24, SLC1A3, CD74, SLC7A9, IGF2BP1, HIC1, CREBRF,
BGN, IFIT1B, RASGRP3, LCP1, CDHR5, ZC3H12D, ATAD2B, GJA5, ABCC9, CDH16, SLC22A23, CNTN4, RGS16, MAP1A, IDO1, FMO4, SLC7A8, PCLO, LBH, PYGM, ESR1, SMIM24, FYB1, PER3, N4BP2L1,
ZNF521, TBC1D10C, PKLR, DOCK11, PTGIR, PTGER3, FAM78A, FOLH1, CFD, PLEKHG1, KRABD3, PCDH17, TAMALIN, IL2RA, ARHGAP42, AK9, EXOC3L1, PLEK, STAB1, ABCC2, PTGDS, RGS7BP, C1QTNF7, ACE, MYO7B,
TNFRSF14, EPHB6, TMTC1, TRPC6, AKR7A2, CCDC178, RGS1, CYP7B1, SGSM1, CCDC69, PDE2A, MYCT1, FCGR3A, KIAA0040, NFIA, VWA1, SLC6A13, ATP1B2, VWF, ESPN, RGCC, CCL4, PCDH9, FGFR3, CDH11,
RTN1, PIPOX, HPR, SIGLEC11, PNMA3, GSAP, CLDN5, TPPP3, FES, FAXDC2, MYLIP, DCHS1, C4B, ASPN, PTPRG, AIM2, PCDH18, NOS3, SCAPER, HAAO, PRKN, CPXM2, ARHGAP25, RGL1, PDE4B,
LRRC19, SIGLEC14, NCF1C, CCDC146, ZNF704, CLEC7A, TRIB2, FCGR3B, HEY1, GPR4, NLRP1, KIF27, LGALS2, PBX1, ELN, AQP7P3, TGFBR3, MPC1, SULT1B1, CRY2, CA4, NRIP2, FHL5, SLC27A2, IGFBP5,
MAGI2, F2RL3, SLC38A11, TMEM204, AKR7L, INTS3, LYL1, CD8A, IFI44, AIF1, ADGRG2, CD37, NRGN, RCAN2, CD79B, CSF3R, LAMC3, OSBPL1A, FCN2, SEMA3D, PRKCH, CD33, CSMD1, FXYD6P3, HCST,
GAB3, CFAP53, KCNE4, APCDD1, FCGR2B, PLCXD3, RASL12, CD48, TMEM88, COL5A1, CCDC121, PTPRC, NOTCH4, COL1A2, GPR20, TMC8, ZGLP1, ZNF280D, NCF1B, FKBP5, THY1, PBLD, CACNA1C, PCDH12, KDR,
PDE7A, CLK1, MFNG, PECAM1, HLX, COX4I2, ARHGAP15, TENM1, JAML, ASCL2, TP53I11, SELENOP, GPT, LDB2, CDH5, PDE4D, ZNF397, DOCK10, UTRN, GNG2, CDHR3, PER1, FCGRT, PLCB2, ALDH5A1,
KCNQ1, ARHGEF6, ANKRD44, LRIG3, GRIN3A, C4B_2, SCN1A, NOVA2, ARRDC2, CD3D, GPIHBP1, SENP7, EMB, INSR, CCN4, LRCH2, COL5A2, SYNE1, CSF2RA, DOK6, EYA4, PLEKHA7, FLACC1, SCN4B, MMRN2,
PYHIN1, FCGR2C, CPNE5, COL14A1, INMT, ZBTB16, PAMR1, APOM, NKG7, NID1, LAX1, ATP2A3, COL15A1, BCL11B, ALDH3A2, BIN2, WAS, SCN2A, RFTN2, ADAMTSL2, CLEC18C, THSD7A, KLRB1, FMO2, MAP4K1,
LRRC75B, GZMH, UPB1, TMEM174, TRIL, ABCG2, MSR1, CCDC171, PLN, CAVIN2, FCN1, NHERF2, OLFML1, MERTK, GLYAT, CES3, CLEC1A, SERPINF2, COLEC11, BST2, IL16, CX3CR1, LMO2, NOTCH3, IFIT2,
SYNE3, NR5A2, LILRB1, DAPK2, CCL19, ANKAR, TAL1, ESM1, SLC17A4, ACSS1, MCF2L, ATP8B4, KCNJ8, SCML4, TBXA2R, NTNG2, LILRA1, RUNDC3B, NOS2, VAMP4, RERG, FOXS1, PDGFRB, GRIK3, FRMD4B,
MAP2K6, RAMP2, MYO1F, PDZK1, DLL4, RCN3, HVCN1, TMEM150C, CTSS, UGT2A3, PPFIBP2, DNAH11, CSGALNACT1, CCR5, TPSAB1, ARAP3, CES4A, LILRB2, FMO3, CD300LB, MPEG1, TIMP3, SPI1, GIMAP1, FAM184A,
CENPC, MAOA, TET1, ACRBP, UNC5B, SYNPO2, PTPRB, SNX20, TSC22D3, NR2F1, ITGA11, CSPP1, RHOJ, MEIS1, LAIR1, FAM162B, GASK1A, MAFB, AQP7, OTULINL, RAMP3, TTC32, PLIN5, PDZK1P1, ITK,
GALNT15, CD93, FOLH1B, AMY2A, CMKLR1, ARHGAP30, VEPH1, DEFB1, GGT5, TMEM26, PDZRN3, SIGLEC6, LRRC17, CLEC14A, SLC40A1, CCDC30, BMX, CPED1, IQGAP2, DDR2, AGT, CYSLTR1, KIZ, APOC1, COL25A1,
GBP3, SPRY1, MGP, OLFML2A, SASH1, ITGA10, GPRASP1, CYYR1, MNDA, FLT1, DEPTOR, PER2, SLC60A2, ST6GALNAC3, CHRM3, CNDP1, SIGLEC5, MYOM1, CNTRL, TSPOAP1, DNAI7, SIGLEC10, CISH, AMY2B, SPAAR,
PPP1R3E, TCF4, STON1-GTF2A1L, IL33, DYNC2H1, RNF186, EBF2, CD4, ATP1A2, GATA2, KATNAL2, RGS5, ANKS1B, SOX5, CLEC18A, SOX18, CXCL9, GBP1, LMOD1, HSF4, DMD, ECSCR, CMYA5, AKR7A3, SLC38A4,
AKAP7, CCDC141, NCF1, TLR7, MAML3, FLRT2, DNASE1L3, CCL4L2, HERC1, MYOCOS, CACNA1D, CLCN5, WDFY4, HDAC5, GAL3ST4, MX1, MAN1C1, FOXO4, CPQ, NCOR2, IKZF1, FGD3, ADAMTS4, RASA4, CLEC3B,
HMCN1, JAG2, C4A, SEMA5A, APOLD1, AGXT2, SPN, CCDC170, DLG2, MARCHF1, PPP1R12B, SOX13, IFIT1, LPAR6, OAS2, EMID1, CORO1A, AVPR1B, LRRC32, KCNH6, ZC3H6, S1PR4, NPR1, SRGAP3, DNAH7,
AEBP1, SLC5A10, SLC35F1, FCGBP, TXNIP, KLF15, HP, EGFL7, GBP2, RHOU, MEIS2, RNF152, PREX2, CSPG4, CLK4, RNF212, S1PR1, LDB3, SLC5A9, ABCA5, KLHDC1, VIPR1, LYG1, MS4A1, PCDH10,
GMFG, PLAC8, SLC27A3, CALHM5, GRID1, AMY1A, EMCN, CLEC18B, PIK3CG, PARM1, PLCH2, PTH2R, PNPLA7, CTTNBP2, LAIR2, SNAI2, GZMB, VSIG4, MX2, EBF1, S1PR3, MSI1, RTP4, TCP11L2, LILRA2,
ADGRL3, KLHL6, INPP4B, TBX2, ADSS1, BCL6B, ZFP14, FZD4, FAM43A, ADAMTS2, DIPK2B, JAM3, CD3E, CD248, SLC2A5, C1QTNF3, SLC16A9, KLF2, PLXDC1, STON1, RIPOR2, AQP7B, PPM1L, CBX7, TCF7L1,
IRAK3, FCGR2A, TPSB2, NGFR, KANK4, RESF1, FOXD2, KLF9, ITGA7, GUCY1A1, VASH1, DIO2, CCL4L1, ACADL, AGMAT, SNED1, CCDC148, FLT4, AMY1B, TNRC6C, FLI1, TMEM273, CCM2L, PRELP, PLXNC1,
RASA4B, ACACB, SEMA6C, RCSD1, RGN, GPR65, LRRK2, SLC23A3, CC2D2B, TRMT9B, OLFML2B, HSD11B2, PLPP1, ZNF362, GFOD1, PLCL2, LILRA3, HLA-DOA, SLC17A1, DACT3, EDIL3, GLTPD2, OLFML3, HLA-DMA, FPR1,
GPD1, PPP1R16B, PDK4, ARRB1, ABCA6, PRKCB, CYTIP, RNPC3, ITGAL, CXXC4, ANO1, GJA4, ERBB3, SNAP25, LIMS2, LILRA6, CD14, SPINK5, HIF3A, SRGN, NR3C2, EDNRA, FAM13C, MEF2C, LINGO1,
BTLA, GPRIN3, F13A1, ELMO1, IKZF3, GNA14, NCKAP1L, CUBN, F8, PGAP1, AGTR1, FAM167B, NRXN2, ODAD4, ISLR, SESN1, ENTPD2, HEYL, KCTD12, SLC6A1, HCK, BTNL9, FCHO2, KCNMB1, LPL,
VSTM4, ALKAL2, CRACDL, OTUD7A, ADAM28, SCARF1, LILRA4, VAMP2, APOD, TLR5, IQUB, NOX4, CSTA

Study: PMC9130782
